Organism: Homo sapiens
Source: MSigDB 2026.2.Hs, GO biological process

Members (95):
LEP, SLAMF6, HLA-B, IL12RB1, HAVCR2, MAPK8, CD160, PIK3R6, IL4, ARRB2, CEACAM1, CD55, CR1, CX3CR1, TYROBP, LGALS9, CD1B, MICA, FADD, PVR, ULBP2, KLRD1, ICAM1, KLRC2, HLA-C,
AZGP1, PIK3C3, FCGR2B, RAET1L, CLEC12B, HLA-G, KLRB1, HLA-H, AGER, NCR1, CFH, HLA-DRA, GRB2, CD226, ULBP1, CRK, KLRK1, SERPINB4, NCKAP1L, KLRC4, HLA-DRB1, NCR3, AP1G1, KLRC3, LILRB1,
CADM1, CR1L, STAP1, CD1C, SLC22A13, MR1, CYRIB, IL23A, ITGAM, HLA-A, KLRC4-KLRK1, XCL1, IL23R, NECTIN2, PTPRC, CLU, SPI1, LAMP1, CD1A, RAET1E, NECTIN4, HLA-E, SERPINB9, DNASE1, RIPK3,
KLRC1, IL12B, HLA-F, DNASE1L3, TGFB1, CD1E, STX7, CD1D, IL13, KIR2DL4, CRTAM, IL12A, RASGRP1, CD59, INPP5D, NOS2, ULBP3, TIGIT, RAET1G, IL21

Set: GOBP_REGULATION_OF_CELL_KILLING
regulation of cell killing
Exact source: GO:0031341
